beta-N-acetylglucosaminylglycopeptide beta-1,4-galactosyltransferase activity (GO:0003831)
Mus musculus, miEAA, GO Annotations indirect mature

microRNAs (6):
- mmu-miR-669a-3-3p
- mmu-miR-7b-5p
- mmu-miR-9-5p
- mmu-miR-669o-3p
- mmu-miR-669a-3p
- mmu-miR-124-3p
